Organism: Mus musculus
Source: SMPDB, Enrichment Map gene sets
Note: members projected from human orthologs

Genes (2):
- Gpd1 (glycerol-3-phosphate dehydrogenase 1 (soluble))
- Gpd2 (glycerol phosphate dehydrogenase 2, mitochondrial)

Pathway: Glycerol Phosphate Shuttle
Identifier: SMP0000124
